Cullins (CUL)
Drosophila melanogaster, FlyBase gene groups

Identifier: FBgg0000131

Members (6):
Cul5 Cul4 Cul3 Cul1 Cul2 Cul6
